# ARFGEF1

Organism: Homo sapiens
Source: miEAA, NPInter mature

microRNAs (92):
hsa-miR-16-1-3p, hsa-miR-449b-3p, hsa-miR-222-3p, hsa-miR-493-5p, hsa-miR-181d-5p, hsa-miR-374a-3p, hsa-miR-152-3p, hsa-miR-664a-3p, hsa-miR-10b-3p, hsa-miR-17-3p, hsa-miR-6835-3p, hsa-miR-648, hsa-miR-557, hsa-miR-4276, hsa-miR-4307, hsa-miR-34a-3p, hsa-miR-548b-3p, hsa-miR-34c-3p, hsa-miR-10a-3p, hsa-miR-4735-5p, hsa-miR-181c-3p, hsa-miR-1825, hsa-miR-1297, hsa-miR-548c-3p, hsa-miR-130b-3p,
hsa-miR-4320, hsa-miR-3185, hsa-miR-3120-3p, hsa-miR-1286, hsa-miR-130a-3p, hsa-miR-301b-3p, hsa-miR-409-3p, hsa-miR-148b-3p, hsa-miR-758-3p, hsa-miR-4429, hsa-miR-5688, hsa-miR-19a-3p, hsa-miR-486-3p, hsa-miR-513a-3p, hsa-miR-376c-3p, hsa-miR-95-3p, hsa-miR-493-3p, hsa-miR-320b, hsa-miR-374b-3p, hsa-miR-335-3p, hsa-miR-146b-3p, hsa-miR-33a-3p, hsa-miR-19b-1-5p, hsa-miR-196b-3p, hsa-miR-590-3p,
hsa-miR-889-3p, hsa-miR-320c, hsa-miR-320d, hsa-miR-4465, hsa-miR-143-3p, hsa-miR-4295, hsa-miR-600, hsa-miR-1205, hsa-miR-4293, hsa-miR-410-3p, hsa-miR-1290, hsa-miR-340-5p, hsa-miR-4330, hsa-miR-1305, hsa-miR-656-3p, hsa-miR-18b-5p, hsa-miR-570-3p, hsa-miR-26b-3p, hsa-miR-449a, hsa-miR-301a-3p, hsa-miR-27b-3p, hsa-miR-454-3p, hsa-miR-18a-3p, hsa-miR-181a-3p, hsa-miR-212-5p,
hsa-miR-495-3p, hsa-miR-125a-3p, hsa-miR-507, hsa-miR-7-2-3p, hsa-miR-574-3p, hsa-miR-4272, hsa-miR-877-3p, hsa-miR-3145-3p, hsa-miR-450b-3p, hsa-miR-27a-3p, hsa-miR-216a-3p, hsa-miR-4323, hsa-miR-3133, hsa-miR-26a-2-3p, hsa-miR-494-3p, hsa-miR-148a-3p, hsa-miR-146a-3p
